# MHH-PREB-1

Organism: Homo sapiens
Source: Harmonizome dataset GDSC Cell Line Gene Expression Profiles
Set type: cell line
Association: gene-cell line associations by differential expression of gene across cell lines
Measurement: gene expression by microarray

High expression (258):
NOD1, FBXW4P1, MCM3AP, PCF11, SPAG6, CKM, DGKD, SEC24A, TCF3, UBXN4, UBN1, MEX3C, POLRMT, P2RX5, CCDC93, REST, CDK13, TXNL4B, PCNT, SRPK3, CCDC25, TBL1Y, PPP2R2D, BRD1, CSNK2A2,
TAS2R7, MRPL48, LARS1, PSPN, HPS4, RAB33B, PAPOLG, REPIN1, SLC25A38, BCL7A, TRIM27, TFIP11, NLGN3, ZNF506, BCR, ATF5, SAFB, ZCCHC8, SLC43A1, BACH2, RBBP6, CBX4, ADCY8, MTA2, CBFB,
ILKAP, TXLNA, TMEM131L, LRRC3, CDX4, RRP1B, CCDC15, MARK4, SMARCAL1, ZNF263, NPPA, ENO3, TRAPPC10, PKD1, ATXN2, LSM14A, KCNJ14, LDLRAP1, LOC399491, DFFB, PLA2G15, KCNQ4, ROR1, FAM53B, USP2,
UAP1L1, CHAC1, DYRK3, DDB2, CUX1, TERT, AKAP8L, CLASP1, STK39, CNOT7, KDM6B, BTNL2, PPP2R3B, ERN1, SLTM, UBE2J1, FBXL14, RASSF3, RAD54L2, CHST15, PPFIBP2, PLAGL2, H1-10, DKFZP586I1420, SCAF4,
SSNA1, BCOR, DDX3Y, EZH1, EIF4A3, PLIN1, RALBP1, GRIK3, SPPL2B, RAG2, RNF216, HUNK, TESK1, MAP3K20, IRAG2, GNRH1, PDE6B, TRPV5, GPR18, S100PBP, MGA, ZNF107, PHF7, KATNB1, BMI1,
RIMS3, HMHB1, CHRNA10, PKNOX1, LILRA3, IGHM, MSL2, DBI, SUGP2, PPP2R5C, R3HDM1, SOCS7, ACTL7B, APBB1IP, HRK, SLC35E3, TEX11, MEF2B, GPER1, RANBP3, GLRX5, PHF10, IGLL1, ULK4, MTMR10,
CPNE6, OR7E47P, MAP1A, SNRK, RAG1, CCT8, DCAF8, IGHD, CYP2W1, SOX12, DYRK1A, WIPI2, PDE1B, ZNF580, RAB3GAP1, VAMP4, TSN, UTY, FLCN, ALDH5A1, AKAP8, IDE, IP6K1, IL36A, USP22,
SPOCK2, RNASEH2B, MBD4, WDR76, RPS6, MAPKAPK2, PDE4A, TOP2B, LSM14B, TM6SF1, SHOC2, EEF2, SLC7A6, EHD1, FKBP6, SSBP2, EDEM1, EIF1B, IKZF4, WDR33, GNB5, ZGPAT, RRAGD, CYP46A1, DARS1,
COL4A4, ARHGEF4, ZNF574, SETD1B, BAZ1B, FGF9, HEY2, KDM4B, CD72, IGL, ZKSCAN4, MAX, MYB, GABPB1-IT1, TATDN2, FOXD3, INHBE, LHX3, ADCYAP1R1, C2CD2L, RPL4, RPL7A, RPL13A, TBC1D1, CBFA2T3,
ZBTB17, PLGLA, RANGRF, SETD2, PSKH1, ARHGAP11A, MID1IP1, KLF15, LZTS1, RERE, NARF, GKN1, RIMS2, ARID3A, ZNF500, KREMEN2, PDPK1, RPL18, HECA, ITIH4, RNPS1, USP16, PNLIPRP1, NFATC1, JADE1,
CASP2, EEF1B2, KCNK12, SNCB, SLC38A12, ATF4, KRT35, ZNF324

Low expression (232):
GEMIN6, CAPN2, SLC12A6, TUBB2A, CERS6, INPP1, ZNF576, PTBP3, IMPACT, DMXL2, FAM20B, GSTA4, SLK, ZMYND11, ZNF701, RIC8B, GNAQ, MNS1, MARCKS, PRKD1, EPB41L4B, SEPTIN8, DDX3X, YES1, PFN2,
CNTNAP1, F8A1, BAZ2B, KIAA1217, GNG12, TMEM51, GPR161, SPATS2L, GATA2, ENPP1, DYNC1I2, SLC19A2, MOCS1, PTPN13, MAFF, DOCK1, MKS1, UEVLD, HAGH, ZNF239, TRIM44, COL3A1, KLF10, GCA, ABLIM1,
STAM, FZD6, DLG5, SHTN1, MPI, HEMK2, SS18, SEPTIN11, OPTN, S100A12, FLT4, CACNB3, WDFY3, C1GALT1C1, KLF7, COA3, DHX32, SHC1, ORMDL2, PIR, LPGAT1, NUCB1, POP4, KLHL26, ACP6,
RGL1, UBC, SOCS5, PRKAG2, SERPINH1, DDAH1, GPC3, PIGF, RAB23, ZNF467, PLPP3, PCCA, MNAT1, LRP5, ZNF155, MYO1B, CALM2, ABCC10, ZNF226, SELENOW, B9D1, HOXC8, DPY19L4, FSTL1, FCER1G,
NR6A1, PDE4B, TRIO, TMEM63A, ARHGAP32, MECR, AASS, MTMR11, PPP1R9A, BCL2L2, CTSH, TSKU, NEUROD4, DYNC2H1, RBMS2, MRC2, CTBP2, CEP70, LY6E, ZBTB25, ARNT, FAS, DARS2, AGAP1, CTIF,
CYB5R1, CYB561, ACP2, BACE2, CEBPZ, ATG7, NIT1, CTNNA1, HOMER2, GLI2, TNFAIP1, CLCF1, RTL8C, PPA2, CD3D, GRIN2B, ADAM9, DOLK, RHOBTB3, SLFN12, TSPAN31, SLC25A24, PTPN3, ETV7, FLRT3,
ZBTB38, PDHB, PGRMC1, SYNJ2BP, ENAH, CHST3, PHB1, CROCC, PKP3, PDZRN4, KIFBP, MRPS7, IFIT5, GLTP, RXRA, PLSCR4, EPS8, TNFRSF1A, ARMCX5, ERBB2, TTC23, ROBO3, SERPINB6, ME1, KCTD20,
PCBD1, POU4F2, TCEAL1, IL17RC, SOX13, POU4F1, SYNGR3, ZFYVE9, RAI14, EHD3, GPATCH2, AVPR1A, FAH, UPP1, PFKFB2, BPNT2, NAB1, TCEAL4, ITGA6, TMEM106B, DLGAP4, PCLO, RNF7, SEMA4C, NPTXR,
DIRAS3, ATAD2, KLHL23, ZYX, THG1L, POGLUT2, MARCHF6, CDK20, NDUFS4, ZDHHC14, IFI44, TSPO, EPHA2, TDRD7, TMEM14A, CAMSAP2, ANXA2, DAPK1, CXCL8, KYNU, AMOTL2, RMDN1, FADS1, TMEM40, CRIPT,
ABCG1, RUSC2, ZNF74, GOLM1, CDC42BPB, AIM2, NDUFC1
